Organism: Xenopus laevis
Source: Gene Ontology annotations
Aspect: molecular function
Evidence codes: ISS sequence or structural similarity

Genes annotated directly (1):
- sdhb.S: enables, ISS

GO term: 3 iron, 4 sulfur cluster binding
Binding to a 3 iron, 4 sulfur (3Fe-4S) cluster; this cluster consists of three iron atoms, with the inorganic sulfur atoms found between the irons and acting as bridging ligands. It is essentially a 4Fe-4S cluster with one iron missing.
Identifier: GO:0051538
Synonyms: 3 Fe 4 S cluster binding; 3 iron, 4 sulphur cluster binding; 3Fe-4S cluster binding; iron-sulfur cluster 3Fe-4S binding; iron-sulphur cluster 3Fe-4S binding; triiron tetrasulfide cluster binding
Parent terms: is a iron-sulfur cluster binding
